Organism: Mus musculus
Source: miEAA, GO Annotations indirect mature

microRNAs (19):
- mmu-miR-124-3p
- mmu-miR-133a-3p
- mmu-miR-155-5p
- mmu-miR-15a-5p
- mmu-miR-1894-5p
- mmu-miR-3089-3p
- mmu-miR-31-5p
- mmu-miR-3473c
- mmu-miR-3474
- mmu-miR-34b-5p
- mmu-miR-466f-3p
- mmu-miR-466q
- mmu-miR-467f
- mmu-miR-511-3p
- mmu-miR-6380
- mmu-miR-669c-3p
- mmu-miR-692
- mmu-miR-743a-3p
- mmu-miR-743b-3p

microRNA set: ossification involved in bone maturation (GO:0043931)
